Organism: Homo sapiens
Source: Enrichr library Rummagene kinases
Set type: gene sets mined from supplementary tables of open-access papers
Resource: https://rummagene.com/

Genes (37):
PPP1R12A, ADCK1, RPS6KA4, LATS1, GPA33, ARFIP2, FOXP1, PLA2G12A, SCHIP1, OR7C2, PDE3A, CDCP1, BCAP31, KARS1, KCNK6, PDGFB, RTN4RL2, PTGDR, UTP23, GPR141, RAB4B, OASL, GNAS, SSBP1, ARC,
GPAM, SNURF, OR7C1, ZNRD2, GABRA3, SPATA1, MAPK14, RAD50, PKP4, ENKUR, CFH, SNRPN

Gene set: PMC3470785-NIHMS377161-supplement-3.pdf-608-PAK4 PAK4
Study: PMC3470785
